CIB3 (Homo sapiens): relations recorded in curated interaction databases

CIB3 interacts with ARAP3 (BioGRID) [PMID 33961781]; ARMC8 (IntAct/BioGRID) [PMID 32296183]; BEND7 (IntAct/BioGRID) [PMID 25416956]; C17orf50 (IntAct/BioGRID) [PMID 32296183]; ENOX2 (IntAct/BioGRID) [PMID 25416956, 32296183]; ETV6 (BioGRID) [PMID 32296183]; FOXP1 (BioGRID) [PMID 32296183]; GMCL1 (IntAct/BioGRID) [PMID 25416956, 32296183]; GPAT2 (BioGRID) [PMID 33961781]; KASH5 (IntAct/BioGRID) [PMID 25416956]; KLF17 (IntAct/BioGRID) [PMID 25416956, 32296183]; LNX1 (IntAct/BioGRID) [PMID 25416956]; MEOX1 (IntAct/BioGRID) [PMID 25416956]; MEOX2 (IntAct/BioGRID) [PMID 25416956, 32296183]; NACC2 (BioGRID) [PMID 33961781]; NANOS3 (IntAct/BioGRID) [PMID 32296183]; NEDD8-MDP1 (BioGRID) [PMID 33961781]; NME4 (IntAct/BioGRID) [PMID 32296183]; PAX5 (IntAct/BioGRID) [PMID 32296183]; PAX6 (IntAct/BioGRID) [PMID 32296183]; PCK1 (BioGRID) [PMID 33961781]; POLR2G (IntAct/BioGRID) [PMID 32296183]; POU6F2 (IntAct/BioGRID) [PMID 32296183]; RBAK (IntAct/BioGRID) [PMID 32296183]; REL (IntAct/BioGRID) [PMID 25416956].
CIB3 interacts with RLIM (BioGRID) [PMID 33961781]; RMDN3 (BioGRID) [PMID 33961781]; SCNM1 (IntAct/BioGRID) [PMID 32296183]; SERTAD1 (IntAct/BioGRID) [PMID 25416956, 32296183]; SETX (BioGRID) [PMID 33961781]; SLC27A4 (BioGRID) [PMID 33961781]; SLPI (IntAct/BioGRID) [PMID 32296183]; SMG8 (BioGRID) [PMID 33961781]; SP3 (IntAct/BioGRID) [PMID 32296183]; SP4 (IntAct/BioGRID) [PMID 25416956, 32296183]; SYPL1 (IntAct/BioGRID) [PMID 32296183]; TACC3 (IntAct/BioGRID) [PMID 25416956, 32296183]; TLE5 (IntAct/BioGRID) [PMID 25416956, 32296183]; TRAF5 (IntAct/BioGRID) [PMID 32296183]; TRIM14 (IntAct/BioGRID) [PMID 32296183]; TRIM2 (IntAct/BioGRID) [PMID 25416956, 32296183]; TUBB8 (BioGRID) [PMID 33961781]; VPS16 (BioGRID) [PMID 33961781]; ZBTB43 (IntAct/BioGRID) [PMID 32296183]; ZC2HC1C (IntAct/BioGRID) [PMID 32296183]; ZFP1 (IntAct/BioGRID) [PMID 32296183]; ZFP57 (IntAct/BioGRID) [PMID 32296183]; ZNF146 (IntAct/BioGRID) [PMID 32296183]; ZNF177 (IntAct/BioGRID) [PMID 32296183]; ZNF180 (IntAct/BioGRID) [PMID 32296183].
CIB3 interacts with ZNF19 (IntAct/BioGRID) [PMID 32296183]; ZNF276 (IntAct/BioGRID) [PMID 32296183]; ZNF317 (IntAct/BioGRID) [PMID 32296183]; ZNF329 (IntAct/BioGRID) [PMID 32296183]; ZNF398 (IntAct/BioGRID) [PMID 25416956, 32296183]; ZNF426 (IntAct/BioGRID) [PMID 25416956]; ZNF521 (BioGRID) [PMID 32296183]; ZNF552 (IntAct/BioGRID) [PMID 32296183]; ZNF578 (IntAct/BioGRID) [PMID 32296183]; ZNF597 (IntAct/BioGRID) [PMID 32296183]; ZNF620 (IntAct/BioGRID) [PMID 32296183]; ZNF664 (IntAct/BioGRID) [PMID 32296183]; ZNF688 (IntAct/BioGRID) [PMID 32296183]; ZNF774 (IntAct/BioGRID) [PMID 32296183]; ZNF785 (BioGRID) [PMID 32296183]; ZNF835 (IntAct/BioGRID) [PMID 32296183]; ZSCAN4 (IntAct/BioGRID) [PMID 32296183]; ZSCAN5A (IntAct/BioGRID) [PMID 32296183].